Organism: Homo sapiens
Source: Alliance of Genome Resources disease annotations
Evidence codes: IAGP association of genotype and phenotype

Associated genes (1):
- PCYT2 (phosphate cytidylyltransferase 2, ethanolamine): implicated, IAGP

Disease: hereditary spastic paraplegia 82
A hereditary spastic paraplegia characterized by onset in infancy of global developmental delay, significant motor impairment, and progressive spasticity mainly affecting the lower limbs that has material basis in homozygous or compound heterozygous mutation in the PCYT2 gene on chromosome 17q25.3.
Identifier: DOID:0112343
Synonyms: spastic paraplegia 82 autosomal recessive; SPG82
Parent terms: is a autosomal recessive disease; is a hereditary spastic paraplegia
